Smooth endoplasmic reticulum
Homo sapiens, Enrichr library Jensen COMPARTMENTS

Set type: proteins located in a subcellular compartment
Resource: http://compartments.jensenlab.org/

Genes (32):
- APP (amyloid beta precursor protein)
- CALR (calreticulin)
- CANX (calnexin)
- CASQ1 (calsequestrin 1)
- DNAJC3 (DnaJ heat shock protein family (Hsp40) member C3)
- ERP29 (endoplasmic reticulum protein 29)
- FTCD (formimidoyltransferase cyclodeaminase)
- GABARAP (GABA type A receptor-associated protein)
- GBA2 (glucosylceramidase beta 2)
- HSD3B1 (hydroxy-delta-5-steroid dehydrogenase, 3 beta- and steroid delta-isomerase 1)
- HSD3B2 (hydroxy-delta-5-steroid dehydrogenase, 3 beta- and steroid delta-isomerase 2)
- HSPA5 (heat shock protein family A (Hsp70) member 5)
- HYOU1 (hypoxia up-regulated 1)
- JPH4 (junctophilin 4)
- KCNJ2 (potassium inwardly rectifying channel subfamily J member 2)
- KCNN2 (potassium calcium-activated channel subfamily N member 2)
- MAPK8IP3 (mitogen-activated protein kinase 8 interacting protein 3)
- MYO1D (myosin ID)
- PLCB4 (phospholipase C beta 4)
- PRDX4 (peroxiredoxin 4)
- PSEN1 (presenilin 1)
- RYR1 (ryanodine receptor 1)
- RYR2 (ryanodine receptor 2)
- RYR3 (ryanodine receptor 3)
- SEC23A (SEC23 homolog A, COPII component)
- SLMAP (sarcolemma associated protein)
- SRI (sorcin)
- STX17 (syntaxin 17)
- SVIP (small VCP interacting protein)
- SYVN1 (synoviolin 1)
- TH (tyrosine hydroxylase)
- TTYH1 (tweety family member 1)
